# NEUROD1 (neuronal differentiation 1)

Organism: Homo sapiens
Source: ChEA3, ARCHS4 co-expression library
Content: the 300 genes whose expression follows the factor's most closely across public RNA-seq samples

Co-expressed genes (300):
SCG5, SLC30A8, SCGN, CHGB, PCSK2, GCG, TM4SF4, TTR, ISL1, CPE, PAX6, SCG3, ERO1B, QPCT, ELAPOR1, SCG2, RPSAP48, PTPRN, RFX6, MARVELD2, HEPACAM2, PLEKHA3, PEMT, KCNK16, SSR4,
NAA20, ABCC8, GDPGP1, G6PC2, RIN2, SLC7A8, TUSC3, CD99, PLCXD3, ARFGEF3, FXYD2, KCNMB2, SHOX, PAPSS2, CYSTM1, KCNJ2, TPD52, TMEM176B, GPR119, GC, BEX1, RAB3B, DPP6, UCN3, GAD2,
CFC1, RPS6KA6, CADM1, KLLN, NEUROD2, CNNM2, FAP, PAM, SYT14, SYNGR4, RAB12, PARM1, NKX2-2, FFAR1, ZNF688, MYO3A, BROX, IRF2BPL, KCNA5, ENPP2, HEPACAM, SLC38A4, AKAIN1, ST18, DNAJC12,
NOL4, SLITRK5, SEC11C, PLCE1, TMEM59, ZNF414, PTPRN2, CACNA1D, CFC1B, PALS2, CEP126, FXYD6-FXYD2, HMGCLL1, SLC60A2P1, KCNJ3, PCSK1N, TMED4, RNF150, CASR, PCSK1, CPEB1, TMEM61, CNTN4, SCGB2A1, RGS4,
CRYBA2, MOB1B, CACNA1A, SSTR2, PDX1, USP27X, BTBD7P1, HS3ST1, BPNT1, ZNG1C, GPX3, TSPYL1, INS, BEX2, TMOD1, FAM174B, KCNK3, SPATA17, RNASEK, SLC7A2, AMER3, SAR1B, WNT4, PFKFB2, ZNF302,
PCDHB1, MTMR7, PAK3, FAM76A, MRLN, ICA1, CADPS, SH3GL2, LYPD4, COX17, GNAS, PDZD7, EGR4, SLC16A12, TTC39A, ST8SIA3, TTC8, PTEN, THAP5, TNFSF13B, ELL2, SHISAL2B, SMIM24, LIPH, KCNJ6,
RRAGD, SERTAD4BP, SSTR3, GSTO2, RPH3AL, HTATSF1P1, GCH1, F10, SLC25A48, SLC7A14, RIIAD1, ATAD3C, NTNG1, NEURL1, PCDH17, ZDHHC2, RIMS2, GOLM2, TMEM176A, SIM1, USH1C, BTN3A2, SEC22B, LRRC69, PRXL2C,
ERLN, LOXL4, SAMD12, HADH, INSM1, RIMBP2, ENPP5, A1CF, PGBD4, GIPR, MCOLN3, TMEM236, RGS9, PPARA, RIPPLY2, SLITRK4, TSPAN2, CXXC4, GCNT4, MARCKSL1P2, PIGP, FSTL5, PHKG1, DNMT3A, DNASE1,
KCNB2, C2CD4B, TUNAR, GMFB, MBOAT4, TMEM17, EEF1A1P31, RBM22P2, PLD5, PDGFA, HMGN1P14, NDUFV3, ALG14, CEP41, CMTM8, SAMD5, SPATA4, CACNB2, CHST9, EMX2, SSX2IP, PAQR7, GNG4, CBX6, MAP3K15,
IAPP, ZBTB20, NR0B1, ZNG1E, RAD52, REEP3, GRM4, PIAS2, ZNF557, BCDIN3D, FAM131C, LCLAT1, SPINT2, ABCA5, HNRNPA1P54, DZIP3, DYNLT3, USP8, KL, BMP5, FAM124A, ARX, CNR2, ZNF483, TVP23B,
ADCYAP1, FEV, LPIN3, GJD2, CNNM1, ARHGEF26, PPY, LRP11, NEDD4L, LIN52, WDR1, CNTN1, FGF8, SLC25A45, FKBP9P1, EDN3, APH1A, SYT7, TMEM14A, ISY1-RAB43, RPL29, APOOL, MYO15A, SCYL3, NKX6-1,
MTHFD2P1, ZKSCAN1, DAAM1, ICA1L, VWA5A, U2AF2, LCMT2, TCEAL2, C2CD4A, RPS2P45, MAST4, ZC3H8, GPLD1, TRIQK, NBDY, SMIM22, SCIN, DAW1, MYO10, RAP1GAP2, FLII, ATP6V1D, KCNJ15, ANXA7, TRIM13
